microRNA set: C2H2 zinc finger domain binding (GO:0070742)
Species: Rattus norvegicus
Database: miEAA, GO Annotations indirect mature

microRNAs (1):
- rno-let-7d-3p
